Organism: Homo sapiens
Source: Enrichr library Transcription Factor PPIs
Set type: proteins that physically interact with the named protein or belong to its complex

Genes (40):
- CDK2AP2 (cyclin dependent kinase 2 associated protein 2)
- HDAC2 (histone deacetylase 2)
- RCOR1 (REST corepressor 1)
- CHD3 (chromodomain helicase DNA binding protein 3)
- TFAP4 (transcription factor AP-4)
- KDM5B (lysine demethylase 5B)
- JUN (Jun proto-oncogene, AP-1 transcription factor subunit)
- GATAD2B (GATA zinc finger domain containing 2B)
- FYN (FYN proto-oncogene, Src family tyrosine kinase)
- ELAVL1 (ELAV like RNA binding protein 1)
- ARNT (aryl hydrocarbon receptor nuclear translocator)
- GRB2 (growth factor receptor bound protein 2)
- ZFPM2 (zinc finger protein, FOG family member 2)
- MTA2 (metastasis associated 1 family member 2)
- RCOR3 (REST corepressor 3)
- MBD3 (methyl-CpG binding domain protein 3)
- MBD2 (methyl-CpG binding domain protein 2)
- SALL4 (spalt like transcription factor 4)
- CHD5 (chromodomain helicase DNA binding protein 5)
- SMARCAD1 (SNF2 related chromatin remodeling ATPase with DExD box 1)
- KDM1A (lysine demethylase 1A)
- ESR1 (estrogen receptor 1)
- ESRRB (estrogen related receptor beta)
- UBC (ubiquitin C)
- HMG20B (high mobility group 20B)
- HDAC1 (histone deacetylase 1)
- HMG20A (high mobility group 20A)
- RAD21 (RAD21 cohesin complex component)
- RBBP7 (RB binding protein 7, chromatin remodeling factor)
- CHD4 (chromodomain helicase DNA binding protein 4)
- MTA1 (metastasis associated 1)
- CDK13 (cyclin dependent kinase 13)
- TAT (tyrosine aminotransferase)
- RBBP4 (RB binding protein 4, chromatin remodeling factor)
- GATAD2A (GATA zinc finger domain containing 2A)
- NCK1 (NCK adaptor protein 1)
- HNRNPA2B1 (heterogeneous nuclear ribonucleoprotein A2/B1)
- POU5F1 (POU class 5 homeobox 1)
- CDK2AP1 (cyclin dependent kinase 2 associated protein 1)
- TFCP2L1 (transcription factor CP2 like 1)

Gene list: MTA3
